Organism: Homo sapiens
Source: Harmonizome dataset HMDB Metabolites of Enzymes
Set type: metabolite
Association: protein-metabolite associations by manual literature curation
Measurement: association by literature curation

Genes (34):
APOB, CEL, CD36, P4HB, DGAT2, APOC3, PLB1, APOA5, PNPLA3, MOGAT2, LPL, APOA4, LIPA, CETP, PNLIP, MGLL, LIPE, CES1, LIPC, PNLIPRP1, LIPG, MOGAT3, CPT2, SLC27A1, PNPLA4,
CPT1A, MOGAT1, DGAT1, APOE, PNLIPRP2, CPT1B, LIPF, MTTP, APOA1

Set: TG(22:5(4Z,7Z,10Z,13Z,16Z)/20:2n6/22:6(4Z,7Z,10Z,13Z,16Z,19Z))
Link: http://www.hmdb.ca/metabolites/HMDB55051
